C5-methylcytidine-containing RNA reader activity
Saccharomyces cerevisiae S288C, Gene Ontology annotations

A protein adaptor that recognizes and binds an RNA molecule modified by C5-methylcytidine.

Identifier: GO:0062153
Parent terms: is a protein-RNA adaptor activity
Aspect: molecular function
Evidence codes: IBA biological aspect of ancestor

Genes annotated directly (1):
- MAM33 (Mam33p): enables, IBA
